Organism: Homo sapiens
Source: Enrichr library Rare Diseases AutoRIF ARCHS4 Predictions
Set type: genes associated with a disease
Resource: https://amp.pharm.mssm.edu/geneshot/

Genes (200):
ACTN4, AKT1, ANKRD52, ANTXR1, APH1A, ARFGEF2, ARHGAP35, ARHGDIA, ASXL1, ATAD2, ATN1, ATP1A1, ATP2A2, ATXN2L, ATXN7L3, B4GALT2, BAG6, BCAR1, BCL9L, BLTP2, BPNT2, C8orf82, CARM1, CCDC85C, CDC42BPB,
CENPB, CERS2, CHD4, CLTC, CLUH, CMTR1, CNOT1, CNOT12, CSNK1D, CTNNA1, DAG1, DDB1, DLST, DMPK, DUS1L, DVL1, DVL3, DYNC1H1, DYNLL2, ECPAS, EEF2, EIF3B, EIF4B, EIF4G1, ERF,
FAM120A, FAM168B, FBXL19, FLII, FLNB, FOXM1, FSCN2, FZR1, GANAB, GBF1, GCN1, GNB1, GPR107, GTF2I, GTF3C1, HDGF, HDLBP, HNRNPL, HNRNPUL1, HTT, HUWE1, IARS2, ICMT, ILRUN, INCENP,
INPPL1, INTS1, IPO7, IRS1, KAZALD1, KDM5C, KHSRP, KIF13A, KIF1C, KIFC1, KPNB1, KTN1, LAMA5, LAMB2, LARP1, LMNB1, LMNB2, LRFN4, LRP5, LRPPRC, LRRC59, LSM14B, MBTPS1, MED13, MFN2,
MLEC, MOGS, MPRIP, MYO1C, NACC1, NDST1, NELFB, NFE2L1, NHSL3, NOMO1, NOP9, NPLOC4, NSD2, NUMA1, OBSCN, OGDH, PACSIN3, PAQR4, PCNX3, PIEZO1, PIP5K1A, PKM, PLCG1, PRKACA, PRKDC,
PROB1, PRPF19, PRPF8, PRRC2A, PRRC2B, PTBP1, PTOV1, PTPA, PTPN11, PTPN23, RAB11FIP3, RABL6, RAD23B, RAI1, RALGAPB, REPIN1, RHBDF1, RNF40, RTEL1-TNFRSF6B, SACK1H, SBF1, SCAF1, SCRIB, SEC16A, SEC61A1,
SENP3, SEPTIN9, SETD7, SH3GLB2, SH3PXD2A, SLC12A4, SLC34A3, SLC39A7, SLC41A1, SLC4A2, SMARCD2, SMG5, SMPD4, SNRNP200, SREBF2, SUPT6H, SURF4, TAOK2, TAS1R3, TASOR2, TCF20, TCF3, TEAD1, TEAD3, TIGD5,
TM9SF3, TMEM184A, TRAF7, TRIM28, TRIP12, TRRAP, TSSK5P, U2AF2, UBA1, UBE2Z, UBE3C, UBFD1, UBQLN4, UBTF, UPF1, VAV2, YAP1, ZBED10P, ZBTB12, ZC3H7B, ZDHHC5, ZFP91, ZNF629, ZNF664, ZNF768

Set: Osteopenia and sparse hair
